# POU5F1B (POU class 5 homeobox 1B)

Organism: Homo sapiens
Source: ChEA3 tissue library, endocrine glands
Content: genes co-expressed with the factor in samples of this tissue

Co-expressed genes (300):
RP11-692N5.2, RPS27P27, RP11-177A2.5, RP11-448N11.2, EFHB, RP11-463H24.1, HSPB1P1, GAGE1, RPS19P1, RP11-543B16.1, MAD2L1BP, BDKRB1, TERB2, AC004692.5, RP11-587D21.1, PPIAP6, RPS27L, RPL5P35, TARM1, CMC1, SCGB2A1, SPRR2F, RPS26P35, RP11-120B7.1, KB-1090H4.2,
RP11-428G5.7, SLC22A2, RP11-355O1.7, RPL23AP3, RP11-234N17.1, RP11-849F2.10, ATP5MGL, H3P44, CTC-444N24.9, CCDC81, TRIAP1, RP11-302I18.1, RP11-360D2.2, RPS13P2, RPL24P8, RP11-175P13.3, RP11-347J14.4, CTD-2014N11.1, MT1B, PTMAP8, SUB1P3, RPL38P4, CTD-2347I17.1, AC072061.2, RMND1,
RP11-476M19.1, SPRR2A, RPL23AP80, RP11-244N20.7, FAM220BP, AC092642.1, RP3-509I19.1, GAGE2A, RPL11P5, GAGE12F, GAGE12G, GAGE2E, RP11-259P6.3, HMGB1P44, PGAM3P, RP11-107C16.2, EDDM3B, RP11-283C24.2, OR5AK1P, TRAF6P1, HIGD1C, FLVCR1, RP11-157L10.1, RAC1P3, PCMTD1P1,
DYNLL1P6, OR13G1, GOLGA6L11P, RP11-61G24.1, PTP4A1P4, ATP5MGP5, BARHL1, PGBD4P8, HSPE1P1, MT2P1, RP11-126O22.10, RPL37P23, CPA2, RPL17P1, NDUFB9P2, SAMD7, AC105399.2, GAGE13, RPF2P1, KB-1562D12.3, RP11-269C4.1, SINHCAFP2, AC254788.1, RP11-534L6.3, RPL23AP6,
ARPC3P2, RP11-216N21.2, RP11-256G5.1, AGBL4, RP11-671E7.1, PPIAP3, RP11-323I15.3, TMEM126A, RP11-299L17.1, MT1HL1, RP11-23F23.3, RP11-241F15.7, CTC-260E6.9, UNGP1, RP11-53I6.1, RP3-415N12.1, RPL31P63, RPL23AP8, SPRR2D, RP11-618N24.1, KCTD9P1, CTD-2265D6.2, KRTAP3-1, DPPA5, CTC-505O3.1,
LHX5, FAM220CP, GLYATL2, RPL17P43, RPS15AP38, RPL5P30, LGALS7, HHLA2, RP11-460G11.2, SOAT2, RPL31P33, SNRPCP20, RP11-275I14.2, RP11-350G24.2, AC104978.1, NAT2, AC104306.1, RP11-296O14.1, ACRV1, RBMS1P1, RP11-170M17.2, SLC39A5, RP11-289K10.1, RP11-507K13.6, MARCHF11,
RP11-365F18.1, DBIL5P2, OR8S1, RPS2P44, LRRC55, AP000797.2, SLC25A3P1, COL20A1, CTA-215D11.4, CTD-2022H16.3, RP11-764I5.1, EIF3KP1, RP11-768G7.1, RPL5P11, AOX2P, ECT2L, AP000361.2, ATP5MC1P7, AF121897.4, RANP5, MT1H, RPL18AP8, RP3-467N11.2, CTD-2666L21.3, AC002310.17,
PPIAP32, RP11-448G4.2, RP11-2J18.1, RPL32P28, SLC35G5, RP11-260N14.1, RP11-159F24.2, PRTN3, ATP5MGP2, RPS2P48, RP11-254G11.1, COX7A2P2, RAET1K, RP11-133K1.1, CH17-13I23.3, NDUFAF4P3, RP11-819M15.2, AC005682.6, COX6B2, RP4-612B18.1, AZU1, RP11-259F16.3, RP11-163G10.2, RP11-297B17.2, RPL7P39,
CALM2P3, CRHR1, POLR2F, PHACTR2P1, UBA52P5, RPS6P22, BNIP3P1, HSPE1P18, ANKK1, YWHAEP7, RP11-566K19.12, RP11-481K9.4, MTCO1P24, NACA2, AC079922.2, VILL, RPL21P71, HSPE1P9, DHX9P1, RP11-337A23.5, NAP1L4P3, NDUFB10P1, GDF5, CFAP52, MEIOC,
GAPDHP67, RP11-157G21.2, CXXC1P1, RPL23AP91, ACKR4, RPS26P54, CTC-278L1.1, RP5-1120P11.4, EMBP1, SNRPC, ABCG5, CELA3B, RPS10P16, RPL23AP18, RPL7P13, AC007365.4, UQCRBP1, RP11-445N18.3, RPL23AP17, HSPA8P16, RP11-157F20.1, CYP2D7, PSMC1P9, AC104843.3, MTND4P13,
OR2J3, RP11-112N23.1, RP11-480N24.4, AC009517.2, RP11-140L24.3, RP11-241F15.1, COX4I1P1, EEF1A1P33, SLC25A21, ALDOAP1, MTCYBP19, NAP1L1P3, WT1, RP11-392P7.1, NKX1-2, TOMM5, RP11-631M6.2, CFAP251, RP11-385D13.1, ZBTB8OSP2, EIF1P3, TTLL2, LPO, CYP4F3, RP1-34B20.4,
EEF1GP5, RP11-466F5.3, CTNNA3, MTCYBP16, GRIK1, CTC-281F24.2, GOLM2P1, RPL26P37, CSNK1A1P1, GDPD1, RAC1P5, PCDHGA1, BRPF1, BTF3L4, DMBT1L1, DDB2, OVOS2P, TSLIG1, RPS20P14, UBBP2, RP11-520P18.1, CTA-253N17.1, FFAR1, MRPL27, RP11-416L21.1
